response to catechin
Rattus norvegicus, Gene Ontology annotations

Any process that results in a change in state or activity of a cell or an organism (in terms of movement, secretion, enzyme production, gene expression, etc.) as a result of a catechin stimulus.

Identifier: GO:1902168
Parent terms: is a response to phenylpropanoid; is a response to flavonoid
Aspect: biological process
Evidence codes: IEP expression pattern

Genes annotated directly (1):
- Gstm2 (glutathione S-transferase mu 2): involved in, IEP PMID:10927022
